Organism: Danio rerio
Source: Alliance of Genome Resources disease annotations
Evidence codes: IEA electronic annotation

Associated genes (1):
- kras (KRas proto-oncogene, GTPase): marker via orthology, IEA based on KRAS (Hsa)

Disease: anaplastic astrocytoma
A malignant astrocytoma that is characterized by cells with regular, round to oval nuclei.
Identifier: DOID:3078
Synonyms: anaplastic astrocytomas; grade III astrocytic tumor; grade III astrocytoma; grade III astrocytomas
Parent terms: is a malignant astrocytoma
